# Pontocerebellar hypoplasia type 9

Organism: Homo sapiens
Source: Orphanet rare diseases and associated genes

A rare, genetic, non-syndromic pontocerebellar hypoplasia characterized by progressive cerebellum and brainstem atrophy, corpus callosum hypo-/aplasia and progressive post-natal microcephaly. Patients typically present profound global developmental delay, spastic tetraparesis, seizures, cortical visual impairment and, on neuroimaging, abnormal brain morphology that includes pontocerebellar hypoplasia, ''figure of 8'' midbrain appearance, and, more variably, interhemispheric cysts, ventriculomegaly and cerebral dysmyelination.

Associated genes (1):
- AMPD2 (adenosine monophosphate deaminase 2): disease-causing germline mutation(s) (loss of function), PMID:23911318

Identifier: ORPHA:369920
Parent terms: is a Pontocerebellar hypoplasia
